GO term: negative regulation of cell migration involved in sprouting angiogenesis
Species: Gallus gallus
Database: Gene Ontology annotations
Description: Any process that decreases the frequency, rate or extent of cell migration involved in sprouting angiogenesis. Cell migration involved in sprouting angiogenesis is the orderly movement of endothelial cells into the extracellular matrix in order to form new blood vessels contributing to the process of sprouting angiogenesis.
Identifier: GO:0090051
Parent terms: is a negative regulation of blood vessel endothelial cell migration; is a regulation of cell migration involved in sprouting angiogenesis
Regulates: negatively regulates cell migration involved in sprouting angiogenesis
Aspect: biological process
Evidence codes: IEA electronic annotation

Genes annotated directly: involved in, IEA (11):
- SPRED1 (sprouty related EVH1 domain containing 1)
- THBS1 (thrombospondin 1)
- MMRN2 (multimerin 2)
- TBXA2R (thromboxane A2 receptor)
- NOTCH1 (notch 1)
- DLL4 (delta like canonical Notch ligand 4)
- ITGB1BP1 (integrin subunit beta 1 binding protein 1)
- CARD10 (caspase recruitment domain family member 10)
- PDCD10 (programmed cell death 10)
- MEOX2 (mesenchyme homeobox 2)
- A0A8V0YHD2
